# Aryl hydrocarbon receptor pathway

Organism: Homo sapiens
Source: Harmonizome dataset WikiPathways Pathways 2024
Set type: pathway
Association: protein-pathway associations from curated pathways
Measurement: association by literature curation

Genes (45):
AHR, AHRR, AIP, ALDH3A1, ARNT, BAX, CAP2, CDC37, CDKN1B, CES3, CYP1A1, CYP1A2, CYP1B1, EGFR, EP300, GSTA2, HES1, HSP90AA1, IFNG, IGFBP1, IL12A, IL12B, IL17B, IL1B, IL2,
JUN, JUNB, JUND, MGST1, MYOF, NCOA1, NFE2L2, NQO1, POLK, PTGES3, SERPINB2, SLC7A5, SRC, TGFB1, TNF, UGT1A1, UGT1A4, UGT1A6, UGT1A7, UGT1A9

Link: https://www.wikipathways.org/pathways/WP2873.html
